Organism: Mus musculus
Source: Gene Ontology annotations
Aspect: biological process
Evidence codes: IBA biological aspect of ancestor; IMP mutant phenotype

Genes annotated directly (5):
- Bbln (bublin coiled coil protein): acts upstream of or within, IMP PMID:32569872
- Ocstamp (osteoclast stimulatory transmembrane protein): involved in, IMP PMID:20882308
- Oscar (osteoclast associated receptor): acts upstream of or within, IMP PMID:11805147
- Sbno2 (strawberry notch 2): acts upstream of or within, IMP PMID:23980096
- Tnfrsf11a (tumor necrosis factor receptor superfamily, member 11a, NFKB activator): acts upstream of or within, IMP PMID:11805147 | involved in, IBA

Further genes annotated to more specific terms (6):
Tcta, Cd81, Sh3pxd2a, Adam8, Cd109, Dcstamp

GO term: multinuclear osteoclast differentiation
The process in which a relatively unspecialized monocyte acquires the specialized features of a multinuclear osteoclast. An osteoclast is a specialized phagocytic cell associated with the absorption and removal of the mineralized matrix of bone tissue.
Identifier: GO:0072674
Parent terms: is a osteoclast differentiation
Child terms with annotated genes: osteoclast fusion (7)
